Organism: Homo sapiens
Source: Harmonizome dataset DisGeNET Gene-Disease Associations
Set type: disease
Association: gene-disease associations curated from genetic association studies
Measurement: genetic association by data aggregation from genome-wide association and other genetic association studies

Genes (9):
DMPK, MBNL1, NKX2-5, CNBP, BIN1, MTMR1, SIX5, IL6, CTCF

Gene list: Congenital Myotonic Dystrophy
Link: https://www.disgenet.org/browser/0/1/0/C0410226
